Organism: Homo sapiens
Source: Enrichr library PFOCR Pathways 2023
Set type: genes read from a pathway figure of a published paper
Resource: https://pfocr.wikipathways.org/

Genes (11):
CCN2 LATS1 LATS2 MST1 TAFAZZIN TEAD1 TEAD2 TEAD3 TEAD4 VGLL4 YAP1

Set: PMC4716037 F1
Study: PMC4716037
